Organism: Homo sapiens
Source: Enrichr library Rummagene signatures
Set type: gene sets mined from supplementary tables of open-access papers
Resource: https://rummagene.com/

Labelled down (17):
- RPSA2 (ribosomal protein SA 2)
- RPSA (ribosomal protein SA)
- EIF2S3B (eukaryotic translation initiation factor 2 subunit gamma B)
- AFG3L2 (AFG3 like matrix AAA peptidase subunit 2)
- PUM1 (pumilio RNA binding family member 1)
- RAN (RAN, member RAS oncogene family)
- PHAF1 (phagophore assembly factor 1)
- SNRPD2 (small nuclear ribonucleoprotein D2 polypeptide)
- RPLP0P6 (ribosomal protein lateral stalk subunit P0 pseudogene 6)
- NEK8 (NIMA related kinase 8)
- RPLP0 (ribosomal protein lateral stalk subunit P0)
- PSMB6 (proteasome 20S subunit beta 6)
- DNAJB4 (DnaJ heat shock protein family (Hsp40) member B4)
- MED15 (mediator complex subunit 15)
- ATP6V1E1 (ATPase H+ transporting V1 subunit E1)
- EIF2S3 (eukaryotic translation initiation factor 2 subunit gamma)
- CRK (CRK proto-oncogene, adaptor protein)

Gene list: PMC3420947-pgen.1002897.s017.xls-Sheet1-Table S3 Selected Genes For siRNA Knock-Down Experiments In Cell-Based Assays
Study: PMC3420947
